Organism: Homo sapiens
Source: miEAA, miRTarBase mature

microRNAs (58):
- hsa-miR-106b-5p
- hsa-miR-1247-3p
- hsa-miR-1266-3p
- hsa-miR-1277-5p
- hsa-miR-1303
- hsa-miR-1304-3p
- hsa-miR-1306-5p
- hsa-miR-17-5p
- hsa-miR-190a-3p
- hsa-miR-193b-5p
- hsa-miR-197-3p
- hsa-miR-20a-5p
- hsa-miR-20b-5p
- hsa-miR-219b-3p
- hsa-miR-29a-3p
- hsa-miR-302f
- hsa-miR-3121-3p
- hsa-miR-3123
- hsa-miR-3176
- hsa-miR-3187-3p
- hsa-miR-3190-5p
- hsa-miR-3652
- hsa-miR-377-5p
- hsa-miR-381-5p
- hsa-miR-3919
- hsa-miR-3922-3p
- hsa-miR-3976
- hsa-miR-410-3p
- hsa-miR-411-5p
- hsa-miR-4430
- hsa-miR-4435
- hsa-miR-4537
- hsa-miR-455-3p
- hsa-miR-4701-5p
- hsa-miR-4716-5p
- hsa-miR-4755-3p
- hsa-miR-4772-3p
- hsa-miR-4781-3p
- hsa-miR-483-5p
- hsa-miR-498-5p
- hsa-miR-5011-5p
- hsa-miR-519d-3p
- hsa-miR-548s
- hsa-miR-588
- hsa-miR-6083
- hsa-miR-6086
- hsa-miR-615-5p
- hsa-miR-618
- hsa-miR-6499-3p
- hsa-miR-6516-5p
- hsa-miR-660-3p
- hsa-miR-6820-5p
- hsa-miR-6832-5p
- hsa-miR-6890-3p
- hsa-miR-6890-5p
- hsa-miR-7704
- hsa-miR-93-5p
- hsa-miR-98-5p

microRNA set: IFNAR1
